regulation of mitochondrial membrane permeability (GO:0046902)
Homo sapiens, miEAA, GO Annotations indirect mature

microRNAs (443):
hsa-miR-519a-5p, hsa-miR-223-5p, hsa-miR-3129-3p, hsa-miR-139-5p, hsa-miR-6766-5p, hsa-miR-3690, hsa-miR-26b-5p, hsa-miR-1976, hsa-miR-451a, hsa-miR-2116-5p, hsa-miR-5583-5p, hsa-miR-7110-5p, hsa-let-7c-5p, hsa-miR-3165, hsa-miR-6842-3p, hsa-miR-4257, hsa-miR-1207-5p, hsa-miR-6797-5p, hsa-miR-30c-1-3p, hsa-miR-15a-5p, hsa-miR-4476, hsa-miR-590-3p, hsa-miR-10a-5p, hsa-miR-3169, hsa-miR-6785-5p,
hsa-miR-4458, hsa-miR-4467, hsa-miR-5196-3p, hsa-miR-181a-5p, hsa-miR-3184-5p, hsa-miR-375-3p, hsa-miR-373-5p, hsa-miR-32-5p, hsa-miR-6133, hsa-miR-10b-5p, hsa-miR-6837-5p, hsa-miR-297, hsa-miR-6876-5p, hsa-miR-6841-3p, hsa-miR-6883-5p, hsa-miR-6747-3p, hsa-miR-5011-5p, hsa-miR-548c-3p, hsa-miR-3179, hsa-miR-548ba, hsa-miR-525-5p, hsa-miR-4710, hsa-miR-6758-5p, hsa-miR-6502-3p, hsa-miR-193a-3p,
hsa-miR-625-5p, hsa-miR-4517, hsa-miR-6825-5p, hsa-miR-6770-3p, hsa-miR-29b-3p, hsa-miR-6858-5p, hsa-miR-491-5p, hsa-miR-5787, hsa-miR-4790-3p, hsa-miR-8076, hsa-miR-30b-5p, hsa-miR-622, hsa-miR-455-3p, hsa-miR-376c-3p, hsa-miR-216a-3p, hsa-miR-145-5p, hsa-miR-331-3p, hsa-miR-589-5p, hsa-miR-1913, hsa-miR-577, hsa-miR-6842-5p, hsa-miR-1537-3p, hsa-miR-182-5p, hsa-miR-126-3p, hsa-miR-6130,
hsa-miR-448, hsa-miR-128-3p, hsa-let-7a-2-3p, hsa-miR-6752-5p, hsa-miR-211-5p, hsa-miR-30c-2-3p, hsa-miR-4796-3p, hsa-miR-4775, hsa-miR-8073, hsa-miR-4430, hsa-miR-3145-5p, hsa-miR-526b-3p, hsa-miR-122-5p, hsa-miR-4510, hsa-miR-1321, hsa-miR-335-3p, hsa-miR-7843-5p, hsa-miR-96-5p, hsa-miR-1294, hsa-miR-4651, hsa-miR-192-5p, hsa-miR-3652, hsa-let-7g-5p, hsa-miR-6778-5p, hsa-miR-4438,
hsa-miR-4691-3p, hsa-miR-3924, hsa-miR-29a-3p, hsa-miR-3198, hsa-miR-548ag, hsa-let-7d-5p, hsa-miR-3651, hsa-miR-190b-5p, hsa-miR-920, hsa-miR-449a, hsa-miR-125b-5p, hsa-let-7g-3p, hsa-miR-4784, hsa-miR-15b-3p, hsa-miR-7-5p, hsa-miR-326, hsa-miR-3689a-3p, hsa-miR-181b-5p, hsa-miR-25-3p, hsa-miR-1257, hsa-miR-412-3p, hsa-miR-200b-3p, hsa-miR-3609, hsa-miR-3688-5p, hsa-miR-6880-5p,
hsa-miR-6722-3p, hsa-miR-587, hsa-miR-6839-5p, hsa-miR-4650-5p, hsa-miR-6873-5p, hsa-miR-4468, hsa-miR-3617-5p, hsa-miR-3688-3p, hsa-miR-3671, hsa-miR-4313, hsa-miR-570-5p, hsa-miR-4716-5p, hsa-miR-4509, hsa-miR-93-5p, hsa-miR-4300, hsa-miR-34c-5p, hsa-miR-6081, hsa-miR-503-5p, hsa-miR-338-5p, hsa-miR-1185-1-3p, hsa-miR-6738-5p, hsa-miR-221-5p, hsa-miR-429, hsa-miR-4678, hsa-miR-6799-5p,
hsa-miR-519b-5p, hsa-miR-3150b-3p, hsa-miR-193b-3p, hsa-miR-526a-5p, hsa-miR-641, hsa-let-7f-5p, hsa-miR-361-5p, hsa-miR-488-5p, hsa-miR-181d-5p, hsa-miR-5194, hsa-miR-6858-3p, hsa-miR-5583-3p, hsa-miR-363-5p, hsa-miR-484, hsa-miR-1297, hsa-miR-149-3p, hsa-miR-34a-3p, hsa-miR-6083, hsa-miR-195-3p, hsa-miR-32-3p, hsa-miR-3622b-3p, hsa-miR-4749-3p, hsa-miR-15b-5p, hsa-miR-22-5p, hsa-miR-29a-5p,
hsa-miR-142-3p, hsa-miR-103a-3p, hsa-miR-4793-5p, hsa-miR-18a-3p, hsa-miR-6721-5p, hsa-miR-1249-5p, hsa-miR-7854-3p, hsa-miR-367-3p, hsa-miR-30a-5p, hsa-miR-34b-3p, hsa-miR-1233-5p, hsa-miR-4474-5p, hsa-let-7i-5p, hsa-miR-892b, hsa-miR-4507, hsa-miR-186-5p, hsa-miR-30b-3p, hsa-miR-934, hsa-miR-6127, hsa-miR-133b, hsa-miR-190a-3p, hsa-miR-4795-3p, hsa-miR-6765-3p, hsa-miR-221-3p, hsa-miR-502-5p,
hsa-miR-6788-5p, hsa-miR-665, hsa-miR-365a-3p, hsa-miR-4632-5p, hsa-miR-1287-3p, hsa-miR-320a-3p, hsa-miR-6879-5p, hsa-miR-197-3p, hsa-miR-4714-3p, hsa-miR-210-3p, hsa-miR-643, hsa-miR-133a-3p, hsa-miR-6770-5p, hsa-miR-4744, hsa-miR-34b-5p, hsa-miR-4680-5p, hsa-let-7b-5p, hsa-miR-4777-5p, hsa-miR-5580-3p, hsa-miR-8084, hsa-miR-1915-5p, hsa-miR-92a-1-5p, hsa-miR-21-5p, hsa-miR-371b-5p, hsa-miR-1272,
hsa-miR-33b-5p, hsa-miR-153-3p, hsa-miR-6889-3p, hsa-miR-630, hsa-miR-3689c, hsa-miR-4528, hsa-miR-323a-3p, hsa-miR-101-5p, hsa-miR-6074, hsa-miR-6780a-5p, hsa-miR-330-5p, hsa-miR-181c-5p, hsa-miR-6726-5p, hsa-miR-766-5p, hsa-miR-5197-3p, hsa-miR-636, hsa-miR-1251-5p, hsa-miR-7153-5p, hsa-miR-3940-5p, hsa-miR-5007-5p, hsa-miR-34a-5p, hsa-miR-4307, hsa-miR-4711-5p, hsa-miR-1185-2-3p, hsa-miR-4292,
hsa-miR-519d-3p, hsa-miR-361-3p, hsa-miR-1914-3p, hsa-miR-4451, hsa-miR-7152-3p, hsa-miR-3605-5p, hsa-miR-16-1-3p, hsa-miR-4465, hsa-miR-16-5p, hsa-miR-298, hsa-miR-218-5p, hsa-miR-1244, hsa-miR-7112-3p, hsa-miR-106a-5p, hsa-miR-4699-3p, hsa-miR-371a-5p, hsa-miR-27b-3p, hsa-miR-363-3p, hsa-miR-15a-3p, hsa-miR-616-5p, hsa-miR-3120-3p, hsa-miR-518d-5p, hsa-miR-3679-3p, hsa-miR-4764-5p, hsa-miR-518f-5p,
hsa-miR-6732-5p, hsa-miR-4425, hsa-miR-5586-3p, hsa-miR-6745, hsa-miR-4308, hsa-miR-146b-5p, hsa-miR-624-3p, hsa-miR-198, hsa-miR-4450, hsa-miR-4709-3p, hsa-miR-3689b-3p, hsa-miR-4695-3p, hsa-miR-202-3p, hsa-miR-887-5p, hsa-miR-378j, hsa-miR-548ai, hsa-miR-136-5p, hsa-miR-4506, hsa-miR-16-2-3p, hsa-miR-522-5p, hsa-miR-494-3p, hsa-miR-208a-3p, hsa-miR-27a-3p, hsa-miR-4677-5p, hsa-miR-3681-3p,
hsa-miR-24-2-5p, hsa-miR-126-5p, hsa-miR-4689, hsa-miR-3619-3p, hsa-miR-29c-3p, hsa-miR-4500, hsa-miR-3646, hsa-miR-513a-5p, hsa-miR-6754-3p, hsa-miR-5683, hsa-miR-146a-5p, hsa-miR-6894-5p, hsa-miR-608, hsa-miR-4804-5p, hsa-miR-4738-3p, hsa-miR-6735-5p, hsa-miR-568, hsa-miR-92b-3p, hsa-miR-200c-3p, hsa-miR-184, hsa-miR-6753-5p, hsa-miR-575, hsa-miR-4733-5p, hsa-miR-3662, hsa-miR-3156-5p,
hsa-miR-3684, hsa-miR-4436b-3p, hsa-miR-324-3p, hsa-miR-4685-5p, hsa-miR-5591-5p, hsa-miR-6779-5p, hsa-miR-224-5p, hsa-miR-4763-3p, hsa-miR-511-3p, hsa-miR-1227-3p, hsa-miR-4495, hsa-miR-1245b-3p, hsa-miR-6755-5p, hsa-miR-4779, hsa-miR-497-5p, hsa-miR-877-5p, hsa-miR-197-5p, hsa-miR-17-5p, hsa-miR-4776-5p, hsa-miR-5591-3p, hsa-miR-4691-5p, hsa-miR-4477a, hsa-miR-1909-3p, hsa-miR-1273h-5p, hsa-miR-1298-5p,
hsa-miR-26a-1-3p, hsa-miR-1284, hsa-miR-6787-3p, hsa-miR-208b-3p, hsa-let-7e-5p, hsa-miR-4739, hsa-miR-552-5p, hsa-miR-6791-5p, hsa-miR-6792-3p, hsa-miR-379-3p, hsa-miR-3606-5p, hsa-miR-20a-5p, hsa-miR-570-3p, hsa-miR-98-5p, hsa-miR-372-5p, hsa-miR-411-3p, hsa-miR-3940-3p, hsa-miR-215-5p, hsa-miR-6073, hsa-miR-4310, hsa-miR-92a-3p, hsa-miR-3622a-3p, hsa-miR-4432, hsa-miR-615-3p, hsa-miR-124-3p,
hsa-miR-576-3p, hsa-miR-143-3p, hsa-miR-6129, hsa-miR-106b-5p, hsa-miR-5697, hsa-miR-5692a, hsa-miR-7106-5p, hsa-miR-423-5p, hsa-miR-523-5p, hsa-miR-660-5p, hsa-miR-195-5p, hsa-miR-9-5p, hsa-miR-5700, hsa-miR-380-3p, hsa-miR-1915-3p, hsa-let-7f-2-3p, hsa-miR-23b-3p, hsa-miR-6756-5p, hsa-miR-4316, hsa-miR-4728-5p, hsa-miR-6827-5p, hsa-miR-888-5p, hsa-miR-922, hsa-miR-7157-5p, hsa-miR-449b-3p,
hsa-miR-6090, hsa-miR-1289, hsa-miR-20b-5p, hsa-miR-6856-5p, hsa-miR-148a-3p, hsa-miR-4722-3p, hsa-miR-518e-5p, hsa-miR-3919, hsa-miR-4756-5p, hsa-miR-520c-5p, hsa-miR-6757-3p, hsa-miR-4676-5p, hsa-miR-1972, hsa-miR-5684, hsa-miR-519c-5p, hsa-miR-206, hsa-miR-548ah-5p, hsa-miR-3185, hsa-miR-4505, hsa-miR-1255b-2-3p, hsa-miR-335-5p, hsa-miR-6734-5p, hsa-miR-3132, hsa-miR-4781-5p, hsa-miR-3154,
hsa-miR-18a-5p, hsa-miR-6727-3p, hsa-miR-125a-5p, hsa-let-7a-5p, hsa-miR-8087, hsa-miR-196b-5p, hsa-miR-520a-5p, hsa-miR-135a-5p, hsa-miR-499a-5p, hsa-miR-1265, hsa-miR-204-5p, hsa-miR-6838-3p, hsa-miR-205-5p, hsa-miR-8071, hsa-miR-708-5p, hsa-miR-20b-3p, hsa-miR-26a-5p, hsa-miR-6750-3p
